Organism: Homo sapiens
Source: Harmonizome dataset GeneRIF Biological Term Annotations
Set type: biological term
Association: gene-biological term associations from literature-supported statements describing functions of genes
Measurement: association by literature curation

Genes (11):
- SH3KBP1 (SH3 domain containing kinase binding protein 1)
- MAP3K1 (mitogen-activated protein kinase kinase kinase 1)
- MAP3K3 (mitogen-activated protein kinase kinase kinase 3)
- DIXDC1 (DIX domain containing 1)
- KSR2 (kinase suppressor of ras 2)
- MAPK8 (mitogen-activated protein kinase 8)
- ZFP36 (ZFP36 zinc finger CCCH-type)
- MAP3K4 (mitogen-activated protein kinase kinase kinase 4)
- TRAF4 (TNF receptor associated factor 4)
- NFKB1 (nuclear factor kappa B subunit 1)
- ING1 (inhibitor of growth family member 1)

Gene list: mekk4
